# 17210682-Table2a

Organism: Homo sapiens
Source: Harmonizome dataset GeneSigDB Published Gene Signatures
Set type: PubMedID
Association: gene-PubMedID associations by PubMedID of publication reporting gene signature
Measurement: association by data aggregation

Genes (16):
IGHG1 FABP1 HNRNPH2 H2BC14 MYC S100A11 SLC26A2 SLC12A2 CLCA4 RRM2 MS4A12 RPS2 LCN2 H2AC14 HMGA1 IFITM1

Study: PMID:17210682
Link: http://genesigdb.org/genesigdb/signaturedetail.jsp?signatureId=17210682-Table2a
